Regulator (lncRNA or gene): LINC02465 (long independently transcribed non-coding RNA 2465)
Species: Homo sapiens
Database: LncTarD

Positively regulated targets (1):
- PIK3CA (phosphatidylinositol-4,5-bisphosphate 3-kinase catalytic subunit alpha): Gastric cancer, cancer progression(+);PI3K/AKT signaling pathway(+);cell proliferation(+);cell migration(+);cell invasion(+);epithelial to mesenchymal transition(+); PMID 30632400
